Organism: Drosophila melanogaster
Source: Gene Ontology annotations
Aspect: cellular component
Evidence codes: IBA biological aspect of ancestor

Genes annotated directly (2):
- CG3448 (uncharacterized protein): part of, IBA
- DNAlig4: part of, IBA

GO term: DNA ligase IV complex
A eukaryotically conserved protein complex that contains DNA ligase IV and is involved in DNA repair by non-homologous end joining; in addition to the ligase, the complex also contains XRCC4 or a homolog, e.g. Saccharomyces Lif1p.
Identifier: GO:0032807
Synonyms: DNA ligase IV-XRCC4 complex
Parent terms: is a nonhomologous end joining complex; is a nuclear protein-containing complex
